Organism: Homo sapiens
Source: KEA3, Cheng.KSIN library
Content: kinase-substrate interactions compiled by Cheng and colleagues

Substrates (8):
- CHEK1 (checkpoint kinase 1)
- PRKACA (protein kinase cAMP-activated catalytic subunit alpha)
- CCND3 (cyclin D3)
- MAX (MYC associated transcriptional regulator X)
- STMN1 (stathmin 1)
- MAPT (microtubule associated protein tau)
- EEF2K (eukaryotic elongation factor 2 kinase)
- CLK1 (CDC like kinase 1)

Kinase: MAPK13 (mitogen-activated protein kinase 13)
